Phenotype: resistance to chemicals: normal (sorbic acid)
Species: Saccharomyces cerevisiae S288C
Database: Saccharomyces Genome Database phenotype annotations
Parent terms: is a resistance to chemicals: normal

Genes whose perturbation gives this phenotype (1):
- AZR1 (azole transporter): null, classical genetics, acid sensitivity is not altered unless strains are auxotrophic for aromatic amino acids PMID:12869194
